Set: NPAS1
Species: Homo sapiens
Database: Harmonizome dataset Pathway Commons Protein-Protein Interactions
Description: neuronal PAS domain protein 1. The protein encoded by this gene is a member of the basic helix-loop-helix (bHLH)-PAS family of transcription factors. Studies of a related mouse gene suggest that it functions in neurons. The exact function of this gene is unclear, but it may play protective or modulatory roles during late embryogenesis and postnatal development. [provided by RefSeq, Jul 2008] (NCBI Entrez Gene Database, 4861)
Link: http://www.ncbi.nlm.nih.gov/gene/4861
Set type: interacting protein
Association: protein-protein associations from low-throughput or high-throughput protein-protein interaction data
Measurement: association by data aggregation

Genes (1):
- ARNT (aryl hydrocarbon receptor nuclear translocator)
